# Pericytes, Embryonic stem cells

Organism: Homo sapiens
Source: singleCellBase
Tissue: Embryonic stem cells

Markers, PMID 33152263 (2):
CYP1B1 FOXC1

Papers: Defifining the Teratoma as a Model for Multi-lineage Human Development
